# tRNA nucleoside ribose methylation

Organism: Dictyostelium discoideum
Source: Gene Ontology annotations
Aspect: biological process
Evidence codes: IBA biological aspect of ancestor; IEA electronic annotation; ISS sequence or structural similarity

The process that results in the modification of the sugar of a nucleoside in tRNA at the 2'O position.

Genes annotated directly (2):
- DDB_G0275399 (hypothetical protein): involved in, IBA
- fsjA (rRNA -methyltransferase): involved in, ISS; IEA

Further genes annotated to more specific terms (3):
DDB_G0273135, DDB_G0273625, DDB_G0271370

Identifier: GO:0002128
Parent terms: is a tRNA methylation
Child terms with annotated genes: wobble position ribose methylation (1); tRNA guanine ribose methylation (3)
